Dcaf12l2
Mus musculus, miEAA, miRTarBase mature

microRNAs (4):
mmu-miR-3059-5p, mmu-miR-712-5p, mmu-miR-216b-5p, mmu-miR-3473c
